Organism: Homo sapiens
Source: Harmonizome dataset DISEASES Text-mining Gene-Disease Association Evidence Scores
Set type: disease
Association: gene-disease associations from automated text-mining of biomedical literature
Measurement: association by text-mining

Genes (7):
MAG, CD79A, IL1B, IL6, PLG, VWF, IL1RN

Gene list: osteosclerotic myeloma
